Organism: Gallus gallus
Source: Gene Ontology annotations
Aspect: biological process
Evidence codes: IBA biological aspect of ancestor

Genes annotated directly (1):
- CEND1 (cell cycle exit and neuronal differentiation 1): involved in, IBA

GO term: radial glia guided migration of cerebellar granule cell
The inward migration of postmitotic granule cells along a radial glial cell from the external granule layer to the internal granule cell layer.
Identifier: GO:0021933
Parent terms: is a hindbrain radial glia guided cell migration
